TCF7L2 (transcription factor 7 like 2)
Homo sapiens, ChEA3 tissue library, lung

Content: genes co-expressed with the factor in samples of this tissue

Co-expressed genes (300):
SIDT2, APOBR, ADAMTSL4, FFAR4, LTA4H, MRC1, ALOX5, SLCO2B1, BHLHE41, FGD5, MOB3B, MSR1, MCEMP1, SPI1, CYBB, MS4A7, ZNF589, TLR8, PRAM1, ALDH2, LPL, SLC11A1, COLEC12, PEAK1, SLC15A3,
LGALS9, CD68, IQSEC3, SAMHD1, ZNF445, CLEC7A, EPB41L4A, MARCO, PNPLA6, CXCL16, PRDM16, ACP5, XAF1, LAIR1, MS4A14, RP11-124L9.2, RBMS2, CFAP54, GPD1, MOSPD2, FGD2, ATF7, LYZ, APOL4, FGF23,
SLC25A30, KCNE3, RUNX1, ATXN3, LRCH3, OR2A9P, TCEAL6, ECHDC2, OLR1, SIRPA, CYSLTR1, ABCC9, GRK3, ADAMTSL3, FAM221A, ABCA9, CYP3A5, SERPING1, ZNF83, FKBP15, CFLAR, GLDN, IGSF6, LRRFIP1, ZNF37BP,
DPYSL2, SYT15, HNMT, SLC8A1, FBP1, GSTM2, ASB3, STARD8, CLN5, ACE, ORC4, FRMD4A, PLXDC2, SLC12A6, REXO1L1P, KLF8, OSCAR, CYP4V2, OPHN1, GABPB2, TMEM212, PLEKHH2, FAM228B, INTU, CTD-2554C21.2,
BTBD19, SIRPB1, TMEM182, RPS6KA5, ZCCHC2, ALPK1, ODF2L, CD302, SLC35E3, MAB21L3, ARMCX4, CCDC125, ZNF493, RASEF, ACACB, KMO, RFXAP, MGAT4C, C1QC, ZSCAN30, ITGAX, METTL21A, P2RX7, IQSEC1, ATP9B,
SULT1B1, KCNC4, TMEM236, SERPINA1, CASP10, RP11-331G2.6, EFCAB6, WTIP, C1orf162, ZNF471, FGD4, NCF2, PGM5P2, SIGLEC1, TCTN1, SKINT1L, LILRA6, GNRHR2, MR1, FCGR1A, ASTN2, ZNF519, TRIM22, PCARE, RP11-153M7.3,
C4orf36, MTO1, ZMYND15, ACOT11, FSIP2, TFEC, CCDC122, SPINK9, GATAD1, HLA-DQA1, APOC1, PPARGC1B, NUDT9, RP11-10O17.1, SLC19A3, DTWD2, DMD, PARP15, HK3, TBC1D8B, PLEKHM1P1, RP11-15J10.8, CIITA, RILPL2, OSBPL11,
SPTLC3, ASAH1, HTN1, FCGR3A, CYP46A1, FBXL20, FLVCR2, PCDHA4, ADAM32, DNAJB7, ZNF562, ZMYM6, KPNA5, MGAT3, MIPOL1, ZNF662, FGF13, CFAP69, KIAA1328, CLDN18, ABCA8, FPR3, PGR, SFT2D2, HCK,
ZNF280D, USP33, RP11-749H20.3, SBF2, FAM241A, STK3, KCNB1, SZT2, MT-ND6, NUMB, MKNK1, FRK, KAZN, CTSS, DPY19L2P2, DUX4L25, WDPCP, PDE4DIP, RP11-308D16.2, ATP10B, MYLK3, HERC2P5, GOLGA8N, SOD2, HERC2P8,
UNC80, FRY, ZC3H11D, APOL6, AGO3, RPAP2, SORT1, ADA2, IL17RA, C2CD3, MTRFR, KLHL33, SLC43A2, GLIPR2, CGNL1, B4GALNT2, PLBD1, SCIMP, TMEM198B, BLOC1S6, FAM74A4, C15orf40, SLC9A4, TFPI, LGALS3,
MYORG, FTO, TMT1A, ZMIZ1, HINFP, STK33, GOSR1, CYB5R4, KCNJ15, C1QA, PHACTR4, CD300LF, SLC13A4, GRAMD4P3, ZNF506, CACNB4, NEGR1, NOPCHAP1, TMEM45A, SHISA6, SH3BP5, RP11-84O12.2, DYNC2I1, AL023806.1, ERVW-1,
RP4-654H19.2, MGST3, VASH1, ROCK1P1, RGS12, BBS5, NAIP, ZNF788P, RP11-192H23.4, L2HGDH, CATSPER2, NLRC4, RDH16, SCD5, TTLL3, WDFY4, ASPA, SHISA9, DTX4, C4BPB, CD163, RNFT2, RP11-536C10.3, LCLAT1, N4BP1
